# meroterically attached lagging mitotic chromosomes

Organism: Schizosaccharomyces pombe
Source: PomBase single-locus phenotype annotations

A cellular process phenotype observed in the vegetative growth phase of the life cycle in which a single kinetochore becomes attached to both spindle poles, and sister chromatids do not move towards the spindle poles at the same time during mitosis prior to completion of chromosome segregation.

Genes whose perturbation gives this phenotype (7):
- bir1 (survivin Bir1): bir1-8A (amino_acid_mutation, Not assayed or wild type, microscopy) PMID:20739936
- cdc13 (G2/M B-type cyclin Cdc13): cdc13-117 (amino_acid_mutation, Not assayed or wild type, microscopy) PMID:20739936; cdc13-M7 (amino_acid_mutation, Not assayed or wild type, microscopy) PMID:20739936
- clr4 (histone lysine H3-K9 methyltransferase (Suv39) Clr4): clr4delta (deletion, microscopy) PMID:20935472
- csm1 (microtubule-site clamp monopolin complex subunit Csm1/Pcs1): csm1delta (deletion, microscopy) PMID:20935472
- hrk1 (haspin-like kinase Hrk1): hrk1-pim (amino_acid_mutation, Not assayed or wild type, microscopy) PMID:28343969
- pds5 (sister chromatid cohesion factor Pds5): pds5-him (amino_acid_mutation, Not assayed or wild type, microscopy) PMID:28343969
- rad21 (mitotic cohesin complex non-SMC subunit Rad21): rad21-K1 (unknown, Not assayed or wild type, microscopy) PMID:19948483

Identifier: FYPO:0004382
Synonyms: abnormal mitotic sister chromatid segregation, with merotelic kinetochore attachment and lagging mitotic chromosomes; lagging mitotic chromosomes with merotelic kinetochore attachment; lagging mitotic sister chromatids, with merotelic kinetochore attachment; merotelic kinetochore attachment with lagging mitotic chromosomes; meroterically attached lagging mitotic chromosomes during vegetative growth
Parent terms: is a abnormal mitotic sister chromatid segregation; is a abnormal attachment of mitotic spindle microtubules to kinetochore
